Transcription factor: ZNF648 (zinc finger protein 648)
Species: Homo sapiens
Database: ChEA3 tissue library, retina
Content: genes co-expressed with the factor in samples of this tissue

Co-expressed genes (300):
HSPA8P16, FCGR2A, IPO8P1, CKS1BP6, CCDC74BP1, PSAT1P1, UBE2SP2, RPS2P48, RPS2P2, RP11-346M5.1, RPS3P6, AC004692.5, CTA-351J1.1, KRT8P13, RP11-169K16.8, FAR1P1, EEF1A1P4, RPSAP43, CBX3P1, RPL3P7, AC090498.1, CHCHD2P8, RPL13P12, KRT18P1, RP11-447H19.1,
RP5-878I13.1, HSPA8P8, RPS7P14, BANF1P3, TUBBP2, RP11-488L18.1, HSPA8P9, TUBBP6, HSPD1P1, HSPA8P11, RNASEK-C17orf49, KRT18P65, HNRNPKP4, HNRNPA1P11, RP11-324J13.1, RPL10P1, HSPA8P5, KRT18P8, RPS7P10, RP11-219G10.1, RPS2P46, LDHAP4, LDHAP7, RP11-478B9.3, KRT8P1,
RPL12P19, RPL17P26, LSMEM2, HSPA8P1, NKX2-1, RPL7P19, MSNP1, KRT8P24, RPSAP55, CTC-260F20.3, KRT8P48, RP11-438L7.3, KRT8P36, RP11-183G22.1, RP11-12M9.3, TUBAP2, TUBBP1, PSME2P2, HNRNPA1P38, EIF4BP3, KRT18P47, RPS10P27, ACTG1P11, ACTG1P2, AP000281.1,
RPSAP29, RPL5P5, UBE2SP1, RPL3P9, RP11-553P9.1, RPL12P4, RPL36A-HNRNPH2, AC097711.1, CIMIP2A, RPSAP8, RPL13AP3, KRT8P5, CTC-484M2.1, GAPDHP38, CCT6P2, GAPDHP73, AC073610.5, AC073072.7, RPSAP45, ANXA2P3, KRT18P3, TREX2, RP11-824M15.3, HNRNPA1P35, RP11-700P18.1,
NPM1P12, RP11-566K19.8, AC139143.2, RP11-793K1.1, HNRNPA1P63, SIAE, RPL12P33, RPL7AP8, RPS2P35, KRT8P35, FHP1, KRT8P7, EEF1A1P24, FTH1P21, RPS2P4, RP11-133K1.1, RPL17P33, RP11-564A8.4, KRT18P21, RP11-170M17.2, RPL10AP6, RP11-730G20.2, GAPDHP31, PABPC3, HSPD1P7,
SERPINH1P1, RPL13AP2, RP11-397E7.1, RPL19P21, MTCO1P53, RPSAP11, RPS15AP24, MAPK9, EEF1GP8, RP4-765C7.2, RPSAP19, RPL23AP37, RPL7AP38, RP1-140J1.4, RP11-7G12.1, RP11-111F16.2, RPL5P3, KRT18P11, ACTBP2, EEF1A1P29, KRT8P41, RPSAP76, RPL15P18, GAPDHP58, RPSAP61,
RP11-691N7.6, RPL21P75, RPSAP47, TCP1P1, PKMP5, RPSAP4, KRT8P17, RP11-372E1.1, RPL35P1, EEF1A1P5, KRT8P20, KRT18P14, RPL23AP43, HNRNPKP1, RPSAP17, RPS4XP8, HNRNPCP2, CNN2P4, RPSAP46, ARL6IP1P3, RPL3P5, RPLP0P11, RP11-624L12.1, RP11-356M20.2, RP11-114H7.1,
RP11-475C16.1, EIF4BP9, RPL7P46, HMGN2P4, RP11-778D9.4, HMMR, KRT8P14, RP11-941H19.1, HNRNPA1P52, EEF1A1P14, GAPDHP68, RPL12P35, RP11-262D11.2, HNRNPA1P27, RP11-630I5.1, RPL7AP30, NUS1P1, EEF1A1P13, RP11-429H5.1, PSMC1P2, RPSAP1, RPL12P38, RPL7P12, EEF1A1P30, ATF4P4,
HNRNPA1P60, PKMP1, KRT18P32, RP11-306I1.1, SETP21, RP11-193H5.2, KRT8P45, KRT8P32, CARD11, RPL7AP34, HNRNPKP2, RP11-568J23.1, RP11-7D5.2, RPL13AP7, SRP72P1, HNRNPA1P8, KRT8P11, HSP90AA4P, RPSAP53, RPL4P1, RP11-16L9.1, EEF1A1P17, RPS18P12, EIF4A1P9, NACA2,
RPSAP49, TWF1P1, AC017083.2, RP11-627K11.1, RPS3AP43, TMEFF2, NPM1P48, HINT3, RP11-159H3.1, CTA-268H5.9, RP11-12M9.4, RP11-760D2.10, RPL29P12, RP11-405A12.1, RP1-40G4P.1, EEF1A1P8, RP11-24H1.1, ARL6IP1P2, RPL15P2, RP11-36C20.1, RP11-510I6.2, EEF1GP5, HSPA8P7, RPL17-C18orf32, NFU1P1,
PA2G4P2, RPL13AP6, RPL10P15, KMT5AP1, RPSAP12, RP11-483K5.2, KRT18P9, EEF1A1P22, RP11-165H4.2, RP11-734J24.1, RP11-146N23.1, RP11-364L4.1, AC005795.1, RPSAP3, HSP90B3P, KRT8P42, RPL37P2, RPS7P4, RPL21P4, KRT18P13, RP11-193E15.4, RPL9P7, KRT18P39, RPS4XP22, CTA-215D11.4,
AC006386.1, AC012005.1, RP11-83J16.1, RP3-375P9.2, RPL5P1, RP11-140L24.4, RP11-941H19.2, HSPD1P8, EEF1A1P25, RP4-604A21.1, GPX1P2, LDHAP5, RP11-69L16.5, RP11-79P5.10, GAPDHP69, RCN1P1, LDHBP2, RP11-745A24.2, RP11-459A10.1, KRT8P9, EEF1A1P19, RP11-983G14.3, RPS2P6, EIF4BP2, KRT18P44
